Organism: Homo sapiens
Source: Harmonizome dataset GeneRIF Biological Term Annotations
Set type: biological term
Association: gene-biological term associations from literature-supported statements describing functions of genes
Measurement: association by literature curation

Genes (15):
- ATXN2 (ataxin 2)
- CALB2 (calbindin 2)
- IGF1 (insulin like growth factor 1)
- IGF1R (insulin like growth factor 1 receptor)
- IGF2 (insulin like growth factor 2)
- IGF2R (insulin like growth factor 2 receptor)
- INSR (insulin receptor)
- JUN (Jun proto-oncogene, AP-1 transcription factor subunit)
- PIK3R5 (phosphoinositide-3-kinase regulatory subunit 5)
- POLR3A (RNA polymerase III subunit A)
- POLR3B (RNA polymerase III subunit B)
- SHH (sonic hedgehog signaling molecule)
- SLC6A3 (solute carrier family 6 member 3)
- SRD5A3 (steroid 5 alpha-reductase 3)
- TUBB2B (tubulin beta 2B class IIb)

Gene list: vermis
